frizzled binding
Macaca mulatta, Gene Ontology annotations

Binding to a frizzled (fz) receptor.

Identifier: GO:0005109
Synonyms: fz binding
Parent terms: is a G protein-coupled receptor binding
Aspect: molecular function
Evidence codes: IBA biological aspect of ancestor; IEA electronic annotation

Genes annotated directly (1):
- DVL2 (dishevelled segment polarity protein 2): enables, IEA; IBA

Genes annotated directly: enables, IEA (9):
- CTHRC1 (collagen triple helix repeat containing 1)
- MYOC (myocilin)
- SFRP1 (secreted frizzled related protein 1)
- SDCBP (syndecan binding protein)
- LRP6 (LDL receptor related protein 6)
- CCDC88C (coiled-coil domain containing 88C)
- FZD7 (frizzled class receptor 7)
- TMED2 (transmembrane p24 trafficking protein 2)
- MAGI3 (membrane associated guanylate kinase, WW and PDZ domain containing 3)

Genes annotated directly: enables, IBA (13):
WNT8A, WNT2B, WNT10B, WNT9A, WNT6, WNT11, WNT16, WNT5B, WNT7B, WNT1, WNT10A, WNT9B, WNT8B

Genes annotated directly: enables, IBA; IEA (13):
- WNT2 (Wnt family member 2)
- WNT3A (Wnt family member 3A)
- DVL1 (dishevelled segment polarity protein 1)
- WNT7A (Wnt family member 7A)
- BAMBI (BMP and activin membrane bound inhibitor)
- WNT3 (Wnt family member 3)
- WNT4 (Wnt family member 4)
- NDP (norrin cystine knot growth factor NDP)
- RSPO3 (R-spondin 3)
- RNF43 (ring finger protein 43)
- WNT5A (Wnt family member 5A)
- DVL3 (dishevelled segment polarity protein 3)
- ZNRF3 (zinc and ring finger 3)
